# abnormality of dental structure

Organism: Homo sapiens
Source: Harmonizome dataset GWASdb SNP-Phenotype Associations
Set type: phenotype
Association: gene-phenotype associations by manual GWAS curation
Measurement: genetic association by data aggregation from genome-wide association and other genetic association studies

An abnormality of the structure or composition of the teeth. (Human Phenotype Ontology, HP_0011061)

Genes (55):
- GABRP (gamma-aminobutyric acid type A receptor subunit pi)
- PIP5K1B (phosphatidylinositol-4-phosphate 5-kinase type 1 beta)
- PROM1 (prominin 1)
- AAMP (angio associated migratory cell protein)
- FHIT (fragile histidine triad diadenosine triphosphatase)
- OPCML (opioid binding protein/cell adhesion molecule like)
- EXOC2 (exocyst complex component 2)
- PVALB (parvalbumin)
- KCNH1 (potassium voltage-gated channel subfamily H member 1)
- LYZL2 (lysozyme like 2)
- ABCG2 (ATP binding cassette subfamily G member 2 (JR blood group))
- RPS6KA2 (ribosomal protein S6 kinase A2)
- CDKN3 (cyclin dependent kinase inhibitor 3)
- ADAMTS3 (ADAM metallopeptidase with thrombospondin type 1 motif 3)
- ATXN7L1 (ataxin 7 like 1)
- MPPED2 (metallophosphoesterase domain containing 2)
- PLPPR5 (phospholipid phosphatase related 5)
- ABCB5 (ATP binding cassette subfamily B member 5)
- NT5DC1 (5'-nucleotidase domain containing 1)
- SIDT1 (SID1 transmembrane family member 1)
- BOC (BOC cell adhesion associated, oncogene regulated)
- ELF4 (E74 like ETS transcription factor 4)
- PCDH9 (protocadherin 9)
- RTEL1 (regulator of telomere elongation helicase 1)
- FRMD4A (FERM domain containing 4A)
- DYM (dymeclin)
- IL17D (interleukin 17D)
- CTNNA3 (catenin alpha 3)
- MAP3K7CL (MAP3K7 C-terminal like)
- SLC25A10 (solute carrier family 25 member 10)
- CHST9 (carbohydrate sulfotransferase 9)
- TEX14 (testis expressed 14, intercellular bridge forming factor)
- LOC100132731
- SCN9A (sodium voltage-gated channel alpha subunit 9)
- MYO16 (myosin XVI)
- PPM1E (protein phosphatase, Mg2+/Mn2+ dependent 1E)
- RAD51C (RAD51 paralog C)
- MTMR4 (myotubularin related protein 4)
- APBB2 (amyloid beta precursor protein binding family B member 2)
- RNF43 (ring finger protein 43)
- TMC3 (transmembrane channel like 3)
- PLLP (plasmolipin)
- HDAC4 (histone deacetylase 4)
- MVB12B (multivesicular body subunit 12B)
- TRIM37 (tripartite motif containing 37)
- MYO5B (myosin VB)
- CYP2J2 (cytochrome P450 family 2 subfamily J member 2)
- SLC25A32 (solute carrier family 25 member 32)
- GPR39 (G protein-coupled receptor 39)
- NEDD9 (neural precursor cell expressed, developmentally down-regulated 9)
- HSF5 (heat shock transcription factor 5)
- PLS1 (plastin 1)
- RAB3C (RAB3C, member RAS oncogene family)
- WWC3 (WWC family member 3)
- EML1 (EMAP like 1)

Link: http://jjwanglab.org/gwasdb/gwasdb2/gwasdb2/go_trait/HP:0011061
